TMIGD2 (Homo sapiens): relations recorded in curated interaction databases

TMIGD2 interacts with BAG3 (BioGRID) [PMID 23824909]; NEDD4 (BioGRID) [PMID 33962630].